Gene set: Pantothenate kinase-associated neurodegeneration
Species: Homo sapiens
Database: Enrichr library Jensen DISEASES
Set type: genes associated with a disease
Resource: http://diseases.jensenlab.org/

Genes (15):
- ATP13A2 (ATPase cation transporting 13A2)
- C19orf12 (chromosome 19 open reading frame 12)
- COASY (Coenzyme A synthase)
- FA2H (fatty acid 2-hydroxylase)
- FOXN4 (forkhead box N4)
- FTMT (ferritin mitochondrial)
- JPH3 (junctophilin 3)
- NUDT7 (nudix hydrolase 7)
- PANK1 (pantothenate kinase 1)
- PANK2 (pantothenate kinase 2)
- PANK3 (pantothenate kinase 3)
- PANK4 (pantothenate kinase 4 (inactive))
- PLA2G6 (phospholipase A2 group VI)
- SNCA (synuclein alpha)
- VPS13A (vacuolar protein sorting 13 homolog A)
